Organism: Homo sapiens
Source: Probes & Drugs

Targets (44):
- AAK1 (AP2 associated kinase 1): inhibitor; biochemical pActivity 6.94
- ADCK1 (aarF domain containing kinase 1): inhibitor; biochemical pActivity 5.77
- BMP2K (BMP2 inducible kinase): inhibitor; biochemical pActivity 6.13
- CAMK4 (calcium/calmodulin dependent protein kinase IV): inhibitor; biochemical pActivity 6.01
- CDC42BPB (CDC42 binding protein kinase beta): inhibitor; biochemical pActivity 5.73
- CDC42BPG (CDC42 binding protein kinase gamma): inhibitor; biochemical pActivity 6.26
- CHEK1 (checkpoint kinase 1): inhibitor; biochemical pActivity 6.15
- CSNK2A1 (casein kinase 2 alpha 1): inhibitor; biochemical pActivity 6.62
- CSNK2A2 (casein kinase 2 alpha 2): inhibitor; biochemical pActivity 6.23
- CSNK2A3 (casein kinase 2 alpha 3): inhibitor; biochemical pActivity 6.62
- MAP2K5 (mitogen-activated protein kinase kinase 5): inhibitor; biochemical pActivity 6.68
- MAP3K11 (mitogen-activated protein kinase kinase kinase 11): inhibitor; biochemical pActivity 6.09
- MAP4K1 (mitogen-activated protein kinase kinase kinase kinase 1): inhibitor; biochemical pActivity 5.99
- MAP4K2 (mitogen-activated protein kinase kinase kinase kinase 2): inhibitor; biochemical pActivity 7.15
- MARK2 (microtubule affinity regulating kinase 2): inhibitor; biochemical pActivity 6.27
- MARK3 (microtubule affinity regulating kinase 3): inhibitor; biochemical pActivity 6.81
- MARK4 (microtubule affinity regulating kinase 4): inhibitor; biochemical pActivity 6.91
- MELK (maternal embryonic leucine zipper kinase): inhibitor; biochemical pActivity 6.12
- MYLK3 (myosin light chain kinase 3): inhibitor; biochemical pActivity 6.74
- NUAK1 (NUAK family kinase 1): inhibitor; biochemical pActivity 7.56
- PAK4 (p21 (RAC1) activated kinase 4): inhibitor; biochemical pActivity 7.96
- PAK6 (p21 (RAC1) activated kinase 6): inhibitor; biochemical pActivity 6.27
- PHKG2 (phosphorylase kinase catalytic subunit gamma 2): inhibitor; biochemical pActivity 6.1
- PIM2 (Pim-2 proto-oncogene, serine/threonine kinase): inhibitor; biochemical pActivity 5.69
- PRKAA1 (protein kinase AMP-activated catalytic subunit alpha 1): inhibitor; biochemical pActivity 6.1
- PRKAA2 (protein kinase AMP-activated catalytic subunit alpha 2): inhibitor; biochemical pActivity 6.98
- PRKAG1 (protein kinase AMP-activated non-catalytic subunit gamma 1): inhibitor; biochemical pActivity 6.1
- PRKAG2 (protein kinase AMP-activated non-catalytic subunit gamma 2): inhibitor; biochemical pActivity 6.2
- PRKCA (protein kinase C alpha): inhibitor; biochemical pActivity 6.04
- PRKCD (protein kinase C delta): inhibitor; biochemical pActivity 6.65
- PRKCQ (protein kinase C theta): inhibitor; biochemical pActivity 5.68
- PRKD2 (protein kinase D2): inhibitor; biochemical pActivity 5.89
- PRKD3 (protein kinase D3): inhibitor; biochemical pActivity 5.83
- PTK2B (protein tyrosine kinase 2 beta): inhibitor; biochemical pActivity 7.33
- RET (ret proto-oncogene): inhibitor; biochemical pActivity 5.87
- RPS6KA4 (ribosomal protein S6 kinase A4): inhibitor; biochemical pActivity 6.33
- RPS6KA6 (ribosomal protein S6 kinase A6): inhibitor; biochemical pActivity 6.21
- RPS6KB1 (ribosomal protein S6 kinase B1): inhibitor; biochemical pActivity 5.82
- SIK2 (salt inducible kinase 2): inhibitor; biochemical pActivity 5.84
- SLK (STE20 like kinase): inhibitor; biochemical pActivity 6.08
- STK10 (serine/threonine kinase 10): inhibitor; biochemical pActivity 6.0
- STK3 (serine/threonine kinase 3): inhibitor; biochemical pActivity 6.07
- STK4 (serine/threonine kinase 4): inhibitor; biochemical pActivity 6.04
- TNIK (TRAF2 and NCK interacting kinase): inhibitor; biochemical pActivity 5.9

Compound: GSK2188764A
